# FG syndrome

Organism: Homo sapiens
Source: Enrichr library Rare Diseases GeneRIF ARCHS4 Predictions
Set type: genes associated with a disease
Resource: https://www.ncbi.nlm.nih.gov/gene/about-generif

Genes (200):
EEF2, TRIP12, UBQLN1, LASP1, NCOR2, CDC42BPB, GTF2I, VCL, CHD4, SMG5, HTT, SBF1, KIF13A, SUPT6H, TRIM28, UBR4, ZC3H7B, BLTP2, HNRNPUL2-BSCL2, CTNNA1, APH1A, ICE1, CCAR2, BPNT2, TAOK2,
LAMC1, MYO1C, CANX, VPS13D, POLR2A, NOP9, PRRC2A, TEAD1, WNK1, UBE3C, EIF4G1, UPF1, MED13, EIF4B, SELENON, ACIN1, CIC, SMCR8, DDX17, DVL3, ZSWIM8, PICALM, DAG1, EXOC7, TRIO,
WWC3, LAMB2, USP32, TCF20, PLXNB2, HNRNPUL1, AKT1, INPPL1, KDM5C, RAD23B, PANK3, DDB1, IPO7, ARFGEF2, AMOTL1, GBF1, ZDHHC5, ZNF609, NDST1, RALGAPB, SNRNP200, HDLBP, SMAD3, ANO6, SEC16A,
MLEC, CSDE1, ISY1-RAB43, KIRREL1, LDB1, ATXN1L, BCL9L, ATP2B4, NUMA1, TRAPPC10, PTPN11, ABL1, UBA1, GTF3C1, AHNAK, SPTAN1, SLK, EP300, ACTN1, FAM168B, TM9SF3, FAM120A, RAI1, WDR26, INTS1,
TMEM164, LRP1, RNF169, HNRNPL, KDM2A, PCNX3, SPTBN1, MBTPS1, SKI, GANAB, ERGIC1, TPM4, MPRIP, PLEC, SMURF1, SRCAP, NACC1, IRS1, ZFP91, PRPF8, SEPTIN9, MAML1, CHD3, USP19, ZNF592,
FLII, AFF4, PHF2, ZNF664, ECE1, KDM3B, NFE2L1, MACF1, WDR82, AP2B1, ARHGEF11, CTDSP2, PTPRK, PLCG1, DYNC1H1, U2AF2, GATAD2A, EP400, PRKDC, AP3D1, HCFC1, FOSL2, TBC1D9B, GNB1, LRRC59,
SZRD1, NIBAN2, IGF2R, TNRC18, ACTN4, CLTC, SNX33, HUWE1, SLC4A2, LAMB1, PRR12, NOTCH2, MCM3AP, GCN1, SRRM2, PBX2, SEC61A1, PRRC2B, BAG6, TLN1, PIEZO1, GPR107, CNOT12, CTNND1, SP1,
USP24, PACS1, WDR1, CPD, TRRAP, ABCC1, FLNB, NSD1, PIP5K1A, CENPB, PHRF1, MYOF, STRN, MYH9, ARHGAP35, DIDO1, CHPF2, GSK3B, ANKRD52, CREBBP, BAZ2A, PKD1P1, MTOR, CNOT1, ESYT2
